Organism: Caenorhabditis elegans
Source: Alliance of Genome Resources disease annotations
Evidence codes: IEA electronic annotation

Associated genes (6):
- gcy-1 (Receptor-type guanylate cyclase gcy-1): implicated via orthology, IEA based on GUCY2C (Hsa)
- gcy-14 (Receptor-type guanylate cyclase gcy-14): implicated via orthology, IEA based on GUCY2C (Hsa)
- gcy-2 (pseudo): implicated via orthology, IEA based on GUCY2C (Hsa)
- gcy-20 (Receptor-type guanylate cyclase gcy-20): implicated via orthology, IEA based on GUCY2C (Hsa)
- gcy-22 (Receptor-type guanylate cyclase gcy-22): implicated via orthology, IEA based on GUCY2C (Hsa)
- gcy-3 (Guanylate cyclase;Receptor-type guanylate cyclase gcy-3): implicated via orthology, IEA based on GUCY2C (Hsa)

Disease: congenital diarrhea 6
A congenital diarrhea characterized by mild, early-onset chronic diarrhea that has material basis in heterozygous mutation in the GUCY2C gene on chromosome 12p12.
Identifier: DOID:0060780
Synonyms: chronic diarrhea due to guanylate cyclase 2C overactivity; chronic diarrhoea due to guanylate cyclase 2C overactivity; congenital diarrhoea 6; DIAR6; diarrhea 6
Parent terms: is a autosomal dominant disease; is a congenital diarrhea
